nuclear pore
Candida parapsilosis CDC317, Gene Ontology annotations

A protein complex providing a discrete opening in the nuclear envelope of a eukaryotic cell, where the inner and outer nuclear membranes are joined.

Identifier: GO:0005643
Synonyms: NPC; nuclear pore complex; nucleopore
Parent terms: is a nuclear protein-containing complex; part of nuclear envelope
Aspect: cellular component
Evidence codes: IEA electronic annotation

Genes annotated directly (3):
- CPAR2_304300 (nucleoporin): part of, IEA
- CPAR2_805780 (uncharacterized protein): part of, IEA
- SLA1 (cytoskeletal protein-binding protein): part of, IEA
